Organism: Homo sapiens
Source: TFLink, small- and large-scale evidence (part 4 of 5)

Targets, continued:
SERPINB7, VMA21, HDHD2, CWC27, POU3F4, DHPS, INTS1, AP2M1, EID1, DGKD, TP53TG5, RALYL, ZNF394, ARID5A, ROBO1, PIN1, EVL, UBE2L3, ANKRD60, CCR1, CCDC7, ATP5PB, SSB, ACE, ARHGEF12,
SYBU, SLC31A1, DHCR7, NDUFA9, ZNF579, USP51, ZNF222, PLG, PLXNB1, ARHGAP44, PMP22, NIBAN3, NBPF19, PLEC, EEFSEC, HAO1, TMEM147, PRRX2, WNT1, RAB33A, ADNP2, PRRC2B, CFHR5, OXR1, HPCAL4,
DPP4, RASSF3, ETFA, ANKS1B, EDIL3, GDF11, BIN1, CERS1, NME7, INO80B, SPATA31E1, MFSD2A, ZNF511, BLTP2, NFATC4, BSX, ZNF8, C1QL2, SCIN, LRRC52, PADI2, ZNF814, SREBF1, CGRRF1, MRPL16,
INSRR, GATA4, SDK1, TMEM233, SYNE1, CPEB3, PLS3, TMEM95, MKX, DBF4, SDR39U1, PLEKHF1, NEURL1B, MON1B, FOXJ2, L1TD1, HNRNPR, MMD2, ZNF14, MYL10, PPP1R3D, DUS4L, SS18L1, DHX15, SLC52A1,
FBLL1, ANKRD29, MED22, RGMB, ASB1, PRR23C, RWDD1, RPGRIP1L, SMIM20, PTGIS, SLC25A28, IFRD2, VTI1B, CPVL, ISL1, FHIT, SMKR1, RHOF, TRMU, TMEM128, ATP1B2, NDUFB2, LGALS2, ZDHHC5, PABPN1,
ZNF560, DGKH, RAB3IL1, FAM50A, RNF141, NPEPPS, PNMA8C, NDUFV2, GPCPD1, LYSMD4, CCDC38, NUP214, TFEC, ZNF623, EGF, BTG1, RASSF6, MAP2K7, TNP2, ENC1, ZNF836, CENPX, RAB3A, ITPR3, CER1,
CHPT1, CACNA2D3, SPTBN4, NETO2, VWA8, ASCL5, DOCK1, THBS2, SH3BP5, CRISP2, RABEP2, CDK2AP1, SLC24A1, GPAT4, NDUFB10, MTPN, NOSIP, ENG, IL27, SKA1, GFOD1, GK, GFRA2, ZNF57, SPNS1,
LRRC4, GNB5, PSMD3, IFT25, LATS1, IMPA2, PARS2, APOC1, CDCA7, SEZ6L2, PHETA2, LMBRD1, ZNF395, CRB2, ACSL3, DPEP3, SLC25A25, SSX2IP, RPS2, PTH1R, ZNF606, TRPC6, FLVCR2, MMACHC, C2orf69,
MT1E, OSMR, ARHGEF7, DCLK2, TRIOBP, AHNAK, CPA1, CCDC172, ESRRB, PRAP1, PRMT1, CMTM8, PPP1R36, DPM2, GALNT14, KBTBD13, MAPKBP1, LPL, FBXO33, AMER1, PSCA, MAP4K5, TMEM205, DUSP4, TIMM17B,
MBTPS2, SHMT1, KCNS2, BST2, SBDS, GBGT1, METTL6, ADA2, PSG4, UNC119, SLC25A29, KCNIP1, PRKAR1A, TRIM67, TCEAL3, PLAC1, TKFC, DENND5A, KCNN4, RPS15A, AMBP, CTDNEP1, CLRN3, TBR1, ZNF875,
GCNT1, CFAP43, PARN, TMEM271, AQP1, SLC4A3, UGP2, METTL21A, NDUFB6, NPFFR1, SNRPA, TOR4A, RSPO2, PLA2G2D, CPPED1, ST3GAL1, SLC68A1, ANTXRL, GCM2, ARL6IP5, ING1, FBXW5, UBXN8, ALDH4A1, HPGD,
MANSC1, DOP1B, NEUROG1, TMEM80, TTI2, KRT86, ADCY10, ZNF784, EIF3K, CYP3A7, CCDC30, ZNF519, VAC14, BOK, MAN2A1, ZFPM2, SERGEF, KANSL1, FZD10, C6orf118, ANXA9, DMD, FAM228B, C9orf152, GPD2,
ANKRD20A4P, SPTBN5, SPATA6, TNNC2, KTI12, PLEKHA1, GALNT16, GPD1L, KIAA0513, MASP2, TIGIT, HAND1, P3R3URF, NCALD, CDKN2C, SLC5A8, IL16, ARL6IP6, TPRG1L, KDM5B, DLC1, STX2, CCNG2, SYTL4, KLK6,
CEP43, EGFL8, LMX1A, RBM7, KAT8, NFKBIL1, NRXN3, RETN, TMC4, IP6K3, COPS4, EFHC1, SYNJ2BP, PDE4D, MPI, NSRP1, GRHPR, PECR, TSHZ2, SLC48A1, ACSF2, RAB6A, CPOX, UBR2, ZNF846,
MYCBP, TJP3, PLEK2, BIRC7, OSBPL7, FGGY, EGFLAM, PRC1, MX2, PABPC1L, WASF1, CDC20, CACNA1E, CTTNBP2NL, ABCF1, SERHL2, PTP4A2, FCRLA, BAIAP2, MXRA7, PRSS21, COMMD10, LUC7L2, LTBP3, ATF5,
ANKRD52, NKX2-2, ADCY4, LRRC61, UHMK1, NCAM1, MPP1, PRR19, BEST1, TRAF3, RTN4IP1, ADAMTSL3, NIPSNAP2, TENT5C, CELF4, ERAP2, MUC3A, ZNF749, VEGFA, SNX31, PTBP1, MTNAP1, UBL7, NDUFAF4, ADSS2,
GPR150, DLG2, CCL24, HBE1, CIAO1, INSL4, ZNF732, ALG6, MYH3, COX7B, ALPK2, GBA1, ZMYND10, SORBS3, SERF2, PHYKPL, VCAM1, GARIN5B, CDYL, GTF3C1, SLC36A4, REPIN1, FCMR, LRRC28, C1QTNF2,
SFRP4, PDP1, GPSM3, WDR7, LPIN1, MOV10, GAPDH, RANBP17, ANTXR2, SLC9A6, SF3B1, TUT4, FURIN, CCPG1, SPATA13, RILPL1, INPP5D, ATP2B3, BNIP2, POLA2, PLXNA2, GDPD5, PCED1B, HS1BP3, SMARCB1,
TNK1, RRN3, OCRL, CDC5L, KANK2, GRAMD4, GAP43, GATA6, AKR1B15, PXDNL, FLAD1, ATP8A1, PEF1, SIGIRR, ZNF565, KBTBD2, CTU2, FGFBP3, LITAF, EDEM2, MFSD8, ADORA2B, TACC2, SLIT1, C1QTNF1,
ANGEL1, ERMAP, ZNF672, HTATSF1, CHMP3, TENT5A, CREG2, IL32, CYP4X1, SIX1, MARCHF3, KIN, SPATA46, DDX5, FDX2, G6PC1, EIF1AX, ERCC1, DUSP9, PRKD1, DNAI3, CYP3A43, UGT1A9, TRIM28, SNX1,
TXN, KCNE4, CFAP298, UGDH, TRAJ34, BAP18, HDGF, HCST, KBTBD3, PYCR3, PLD3, SUMF1, PRTFDC1, TMEM44, THEM5, ESRRG, CELA3B, NYNRIN, MOSPD1, ANXA10, ARRB2, RTL6, LYN, HMX3, ZBED4,
RARG, SPRED2, NGF, LPXN, CSE1L, EDN1, MAP6D1, TNNI3, FAU, MT1H, ZNF454, TIRAP, CALCRL, TMEM183A, CASZ1, CARS2, CDK1, PRKAR2B, RSF1, TSHR, UBE2D1, TRNT1, CYP4V2, DDX6, BICDL2,
TOMM5, CHN2, GABRA5, SLF2, PAXIP1, DEFB1, MTX3, ELMOD2, TMEM115, KCTD5, KCNN1, LHX1, GOLGA5, LBP, MOB3C, KIAA2012, ABHD6, TIAM2, RAD23A, GLYAT, LRIT3, TIMM17A, TEKT3, DTD1, MKS1,
HNRNPA3, RAB39A, FGF20, L3HYPDH, DAPK3, SLC26A1, ROGDI, MYC, USP3, ANGPTL4, FAM171A2, HTATIP2, KCTD7, NRP1, IRF2BP2, CHRNA5, ZNF3, MRPS23, PDE11A, AP4M1, RORB, POLE3, DMTN, TRIM6, PLAT,
HAPLN2, MEX3B, MX1, FASTKD3, PRR34, GPRASP1, CDKL2, DNAH12, DUOXA2, ABCG5, CYB561D1, FRS3, IL17C, EXPH5, GMPS, LDB3, FAM217A, STAP2, LYPLAL1, VRTN, ELAVL2, PIK3AP1, SNX20, PDIA4, CAPN7,
GJD3, SELENOS, PRR12, TBX4, IMPACT, LYNX1, RBM42, DOHH, DOCK7, TIMMDC1, NEFH, PXMP2, BTN2A1, SEMA4G, HAUS3, MBOAT1, HSD17B2, LAIR2, ERMARD, ITM2C, ARLN, CABP2, TBC1D7, SRSF5, TFPT,
BCL2L12, KIT, PPP6C, DIPK2A, SLC45A2, PGC, TJP2, DDO, RET, SLC44A3, ZNF780B, ACTMAP, CISD1, FAM90A1, C17orf58, FANCD2OS, PGAP6, FAM222A, TEX51, LHPP, GOLGA6L2, SLC38A8, LIPA, TFRC, FAM110D,
KCNJ10, ZNF675, IRX2, ASH1L, MPL, GGT6, RAI14, BPGM, CRACD, TMEM108, PTPRD, MRPL35, SACK1F, PIBF1, SELENOF, TEX35, CLDN6, MSRB3, SLC5A9, USP33, C4BPB, SCP2, THAP8, SGMS1, POLR2M,
RPS18, QNG1, RPS6KA3, GPR137B, CKS1B, NEXN, STXBP2, DYRK1A, SLCO2A1, RPL10L, TSHZ1, GDF5, WWOX, LYSET, URB2, FUNDC1, DISP1, CAPN9, UBE2R2, GPATCH11, CFTR, ZBED1, AFG3L2, TPPP3, TMEM86A,
TFG, TTR, KLF6, CD34, FASTKD5, SMC4, SHOC1, PLA2G2F, CDK8, RAB5A, TNKS, SYTL1, FBXL14, ZNF654, HDIP1, VPS37A, MITD1, STARD9, KCTD13, LRPAP1, BLOC1S1, ELP4, CLECL1, ANXA7, INO80E,
LYPD4, DENND1C, MRPS33, HNRNPLL, ZNG1E, BMPR1A, CWC25, NXT2, RUSF1, SBNO1, TXN2, PTK2B, FAAH, CFAP99, C6orf52, RNF19B, KCNJ2, ALAS1, SNTG1, NRARP, TMCC3, RAB3D, RNF227, SLA2, CCDC192,
TTC36, PARVB, P4HTM, CABLES2, TACR1, SLC18B1, ZNF678, LIMS2, LMAN2, CRACR2B, AGAP2, CXCR2, SPDL1, YDJC, TIGD5, FBXO41, MPND, OTULINL, ABRA, DBT, TEX10, EMCN, PSMG3, ZFP91-CNTF, PSENEN,
NRN1, ABHD1, WLS, PLA2G4D, ECHDC3, TMSB10, NFKB2, ERG, CANT1, LPAR6, C2CD4C, ESPN, FLNA, TBX3, KLHL33, ZNF668, SOX9, HDDC2, BABAM1, TLCD2, TMIE, GRIA4, P2RY1, AASDHPPT, ELOVL6,
SPECC1, LRRTM3, HINT2, TULP3, KCNK7, BBX, SESN3, CYP11A1, TMEM245, CUX2, RRP9, MYO6, ARRDC5, KIAA0319L, TAOK3, MPO, MME, UPP1, SPTLC2, ASH2L, ITSN1, SPIN4, RPS25, AAMDC, IL17RC,
TMUB2, GLRA3, IGHJ6, TRIM68, MYBPH, NTPCR, CYGB, NR4A3, CLSTN2, SAMD3, MRC2, ADRA2A, ODAD2, SKIL, RARRES2, TMEM74, SCYL3, ELMO1, TSTD1, LIPE, ALG8, POU2F2, MICAL3, TCERG1, KIF23,
PARP9, SLC12A9, DSP, KY, GNG12, PCMTD1, INHBB, FABP5, ANKRD26, RNF222, PI16, NCBP1, MED10, SLC6A2, FBXW4, AARD, POU5F1, CC2D1B, PBX3, BBS2, TRBJ2-2P, FGFRL1, TOP2A, SCD5, SEMA3F,
ZIC2, USP46, KIF11, CDH11, ZNF567, MAMDC2, PKD2L1, MNS1, RPL41, DAND5, KCNH7, CC2D2A, ACSL1, EXOSC8, SLC41A2, DZIP1L, TMEM91, POLR1H, PPFIA4, NPPC, GNAS, GNA11, ZNF496, ADCY2, ACAD9,
FYN, H2AC4, OMA1, CKAP4, ZNF90, PFN1, TEDC1, STXBP5L, EBF2, LCN10, PKN2, SNX11, SLC22A17, TMEM50B, ZNF771, CD200, CD53, ALDOA, KHSRP, PDGFRB, FOXN4, AIF1, CD177, GSC2, GMCL1,
CCN2, FBXO44, CRLF2, ZNF239, SRSF10, ENPP3, KCNMB2, GNB4, TMEM82, SMIM8, FZD9, AMHR2, DAZAP1, IFT81, IGFLR1, LRRC27, TRMT2A, CRABP1, BMP10, IFITM3, PARD6B, ADCY5, MARK4, IER5L, GSR,
RNF224, HCRTR1, CERS3, AIM2, ZBTB45, EPS15L1, LTF, BRPF1, TTC13, ZNF296, LURAP1, POU2AF1, RBBP9, ANKMY2, ISCA1, RLN1, TMEM232, YJEFN3, CFI, TSPAN5, ABL1, WWC1, ART1, AHCYL1, ATIC,
CFP, PAQR6, KRT14, SAMD8, PFDN2, COL17A1, GNE, RPL7A, USP38, CSRNP1, SLIRP-OT1, BTAF1, ATP6V0A1, LSG1, SH2B1, TBX2, CYP8B1, PPP1R15B, XYLB, MAP7, PWP2, ZCRB1, SP4, NEURL3, UBE2Q1,
FOXD2, TRPC3, CALM2, POLR2E, KLHDC8B, ACOT4, HHAT, SKIC2, VGLL4, RWDD3, A1CF, CSTPP1, CCDC106, SPICE1, MASTL, CRYBB2, AFTPH, MAST4, AMDHD1, NOC2L, RNASE11, COX5B, NUP43, EEF2, FOXK2,
UQCC4, C22orf39, ZDHHC24, PLPPR5, LPAR4, TRIM25, SHC1, THSD8, SPN, CAPZA2, FAM182B, CDC42SE2, FAM184B, FAM177A1, UTP11, DSC2, RAD51D, KHK, ZNF140, SMARCA5, ARHGAP33, MAN2B2, SAMD12, F2, SVIP,
ABHD5, NDUFB5, DAAM1, HERC1, ZNF311, TMTC3, ZNF219, OTC, GOLGA3, CRK, MAP3K14, ABCA2, FAM50B, PIGX, SEMA3A, DESI2, SIL1, PAG1, VLDLR, ZNF468, TBC1D10C, PXDN, RPUSD4, TLR10, ASB4,
SCAI, DDX31, C3orf62, RDH10, THADA, TRGV8, HELLS, PHLPP2, ATP9B, TP53INP1, STOML1, ZNF397, MRPL32, ELK4, WNT9B, SRSF4, HDAC5, CSAG1, PLOD3, ZNF396, SLC6A20, FNDC3A, AGT, AGER, ZNF445,
BORCS7-ASMT, CLCF1, CHAD, BEX2, NSL1, CACNA1I, GFOD2, FJX1, PIGBOS1, MEX3A, CTRB2, ZBTB40, SGO1, OR2I1, MRPS30, CDC50B, PAPPA, TTC16, HES2, PHIP, ABRACL, C1QTNF12, OSER1, ZDHHC22, TMEM47,
PLEKHG2, PHF7, VKORC1L1, CHCHD6, CTSL, SRGAP2B, ZNF383, SLC16A7, JMJD6, ABCC11, CRADD, SOCS7, DNASE1, LDHB, KNG1, ZFP36L1, PIK3C3, HSPB9, RPP40, CALCA, RUVBL2, ITFG1, RRP8, ERICH5, PKP4,
SCNN1D, MSMP, SMPDL3A, ABCF2, GCC2, SRRM3, PPT2, ANAPC10, SLCO5A1, CD27, MCEMP1, SRPK2, SNRPD3, C5AR1, PTDSS2, C11orf91, SLC16A3, MEOX2, SPA17, ZNF665, PARP11, OVCA2, ZNF850, DUSP28, CNOT11,
IL17D, ATP2C2, GFY, LUC7L3, FOXRED2, NUDT17, USP18, STMN1, CSF1R, WWC3, ODAD4, FAM219A, PTMS, SBF2, ZSWIM6, MEI1, HSD3B7, DIDO1, ZNF358, C21orf91, TJAP1, RASL11A, PNPLA7, PHYHD1, JAZF1,
SPMAP2L, NPHP4, VWA5A, DHH, GPRC5A, C13orf46, HEATR5A, SATB2, NMNAT3, SH3PXD2A, KCNJ8, CBS, APOBEC1, MED17, DNAAF2, ZHX1-C8orf76, TMEM265, COQ3, ELP3, ZNF830, KLB, ADPRS, C3orf38, ZNF616, DTNB,
PIP4K2C, KCNJ13, H1-8, CFAP69, TBC1D8, MYRIP, PLA2G2A, SECTM1, BRD10, NFE2, MRPS34, MCM3, SLC13A4, MALSU1, AMD1, FAM229B, DFFA, ATPSCKMT, AKT2, NAMPT, CTSC, DCPS, SLC6A6, TYW3, SPDYE16,
PLA2G3, TMEM141, COL18A1, ZNF75D, CEP55, MCL1, ADGRE5, CMTM5, KCNQ1, RCBTB2, VAX1, NEK4, KDM2B, FKBP4, HCCS, FSTL4, AFF2, PIGS, SKA2, FSCN3, RABEPK, CCDC42, NPY, TCEA3, NECAB3,
CEP72, FYB1, F12, ZFY, NKAIN4, KCNT2, BIVM, POP1, KIF20A, FAAP100, HOXA3, BTN3A1, FBXO31, CANX, ZBTB7B, TRIO, PDE6A, PTPRM, CIMIP6, ZFP14, TIA1, ARPC2, FBXO21, CCR7, METTL22,
KANSL1L, ING5, CACNB1, NHP2, POLR1C, SLC17A4, NUDT8, GTF3C3, TRPC5, GZMK, SNRNP70, FGF4, PM20D1, FAT1, BATF2, ZNF26, RNPEPL1, VPS16, UQCC3, RASSF1, CRYBG3, DCAF10, C1QTNF5, GATA3, HNRNPU,
SSR2, APEH, TRBJ2-5, CRISPLD1, CEP70, TRBV2, RPL7, C1QTNF9B, PEX5, TAC1, CALD1, SPIRE1, TFDP1, TVP23A, GALNS, S100PBP, MLF1, SPINT1, SEC13, COG6, THUMPD2, DIP2A, PTGER4, GBP7, CYP21A2,
RNASEH2B, CNOT4, ERAP1, SEC22B, FAM171B, SPR, AGXT2, TIPE1, ARL15, RAG2, LPCAT1, SEPTIN10, SNX10, ITGB2, GPR21, BAMBI, CUL3, NLK, ACCS, PPP1R10, H2BC11, AARS1, SLC35A5, RNF26, SLC25A24,
KLK11, TNFSF18, RAPSN, CYP2D7, PID1, LRRC20, NLRP1, RGS13, ABHD14B, MPC1L, TRIM47, PRR22, PSTPIP1, LORICRIN, PTS, SPINK2, RYR1, ELAPOR2, DAP, MARCKSL1, SARS2, RBPJL, VKORC1, GGCX, TPD52L2,
DCAF7, SKIC8, TNNT1, FRA10AC1, LRRC24, ZNF506, BTBD1, TNFRSF13B, ACAT2, FKSG63, CA8, HEATR3, LPIN2, MSI2, PIGW, ARHGEF10, RNF32, SELENOM, ADAMTSL1, CYB561D2, ORC2, PALLD, NRDE2, ANKFN1, PHYHIP,
PEMT, CDON, SLC61A1, DNAJC16, BGLAP, ERBB2, CEP95, ISOC2, ETS1, CMC1, PIP5K1A, EOGT, MR1, C4orf33, ALDH3B2, FOXL1, PXMP4, ATP5MC1, RIBC2, SV2A, SAXO1, RALGPS2, EIF4E2, PLEKHA3, IGHG2,
SLC6A11, CCNDBP1, AOC1, ICMT, EIF3A, GPR132, MS4A1, ANKS1A, TAPT1, CRYGD, TAOK2, AIMP1, KRTCAP2, PGRMC2, C11orf24, ACTG1, SEMA4A, MOCS1, CYYR1, TENM4, IRGM, UTP4, PEX5L, CRYM, GAL3ST1,
CHST9, FAM187A, RBM22, DORIP1, OPA1, SEZ6, VWC2, CNTLN, ZBTB48, IFT20, MRPL13, KCTD12, EIF4A3, SLC7A2, CABCOCO1, KLF17, RELCH, CEACAM16, AURKA, H2AC18, HSPBP1, NRG3, DNM3, PACSIN1, EXOC4,
ZBTB8B, PLCB2, LEMD1, RAD54L, SLC13A5, AGAP3, PDHA1, PPAT, TICAM2, WDR37, ZSWIM1, GK5, ATP1B1, ZNF740, NDUFA12, RNF138, HP, DUSP8, CIZ1, CD28, MCTS1, GIT2, EPS8L2, ASAH2, PTGR2,
GUCA1A, HRC, GDF2, CBY1, PPT1, DDR2, KCNJ6, ANKRD45, FGF11, CFAP418, ANKS6, TEX48, PNPLA2, WDPCP, FOXO6, CNGB3, AMBRA1, TBC1D23, REXO5, LILRB4, AGAP5, EMC4, POLM, HGS, DOC2B,
SRPK1, COPZ2, TMA7, HEXIM1, CTNS, PCDHGB1, GALM, MIMS2, CNOT10, TCEANC2, TMEM94, RPL10, HK2, ISOC1, WDR20, CLEC16A, IQCC, ERMN, HECTD1, LHX5, CCDC33, CCKAR, RHOQ, CSNK2A1, C1QL4,
MVB12B, STON1, CSAD, AFAP1L2, CHST3, UBE2V1, SLAMF7, ANAPC11, UNC13A, ANKS3, MIGA1, ZNF44, PKD2L2, TGFB1I1, COX6B2, FRMD4A, RDM1, TMX2, TRAJ47, IHO1, GREB1L, TGFBI, CYS1, SDF2L1, CLIP3,
CRIM1, SOX1, CBARP, TRAF6, DHRS4L2, CLK2, TFAP2D, WNT5B, PCDHB2, USP35, CTXN1, CDIP1, SLC38A7, NCOA7, ATRX, ACE2, IDNK, SNX24, B4GALT7, TRIM40, MAFB, SNRPE, RGS20, VCAN, SF3B6,
GDPD3, LRRC23, PTH2, CCDC89, RUFY1, ACKR5, MGAT4B, SNX9, TNFRSF10C, PERCC1, CALR, SLC26A8, FAM114A2, CAPS, IFI6, C1QC, FZR1, EIF4E1B, ABT1, COX17, MTMR7, TRMT2B, NCBP2L, TMEM130, ZDHHC12,
SRSF9, NAV1, TRMT44, RHOJ, ADSL, HEMK1, LPAR1, SEMA6C, RPL18, SLC28A1, ZMYM2, CFAP210, ALG12, C20orf96, DUS2, FN3K, GPR12, NOVA2, NXNL2, TNS4, AP3S1, PLEKHG7, QRSL1, DECR1, GAS2,
ABCD1, OCIAD2, NAT9, POLR2B, LYSMD2, IKZF4, NBPF3, PRLH, TNFRSF8, FBF1, HEYL, KIAA0040, SPESP1, ELP1, HCFC1, GLB1L, CYP26A1, CREB3L2, SERTM1, PLPPR2, IZUMO2, TG, KLHL4, KCNQ5, ZMIZ1,
TMEM79, U2SURP, IL6, C8orf76, CACNA2D1, IQSEC2, HSPH1, YWHAE, SYT8, PDE6B, PTPN6, FGD6, TP53I11, PNLIPRP2, STIL, RRM2, PHC3, SND1, KCTD8, TSPYL4, VWA5B1, TEAD4, RBM20, GPAT3, IGLV1-44,
GTF2H3, PAGR1, LRRC56, LRRC3C, G0S2, FAM186B, HLA-DMB, ATP5PO, ZNF335, ZCCHC12, ZC3H3, ADAM32, MIR9-1HG, NOLC1, CES2, KRTAP4-9, TMEM39A, FHOD3, PMS2, ZNF321P, UHRF2, KRT16, CADM3, MRPL15, ANAPC5,
NANS, PSD4, EGFL7, MICOS10-NBL1, SYNJ2, DHRS1, ARL13B, DENND3, MFN1, ATOX1, MVP, CCDC28A, ZNF195, CD46, URB1, FNBP1, CCDC157, DCTN1, DDX52, HDAC7, PPIA, GPR137, RAP2C, ANKRD46, NAALADL1,
ZNF514, KIRREL3, TRABD2A, C19orf12, LCN2, PABIR3, SARNP, YY1AP1, AKAP10, NRTN, TINF2, ACADSB, SFPQ, TRH, MPLKIP, BCL10, SH2D4B, PSMA3, PROSER2, NDUFV3, APLF, SMO, ZNF211, PPP1R1A, TCF19,
ZNF22, HMSD, RPL27, RPS6KB2, GRB10, IMMT, CDR2, MATN3, ZFYVE9, CFAP251, EZH1, SHANK3, POLR3H, SYNE4, LRCH1, REC114, SLC1A2, CPAP, PRSS12, GOLIM4, ZNF74, HMGCS2, NUDCD1, ALOX5AP, SULF2,
OXTR, ZNF493, RASA4B, IER3IP1, CIT, MAPK8IP3, PDZK1IP1, GHDC, UGT2B4, HSF1, CCNT2, TMEM63A, ABHD12B, MAPK13, DNPH1, EML6, JUND, CYP26C1, DUSP12, ANGEL2, PDK3, GJB1, JMJD1C, TSPAN14, RHBDL3,
SERP2, PRAC2, ZNF281, HSPB6, APTX, MEST, NSMCE4A, FAM216A, BRD8, PPM1F, SMIM15, NEK1, SLC27A4, NCOA4, CCDC17, MSH3, MYPOP, FAM13B, PUM1, BAIAP2L2, UBASH3B, LYZ, SLIT3, ADAD2, NBDY,
PRDM7, EIPR1, HAS2, DIO1, ADAP1, ENPP1, TMEM258, SIGLEC6, MECOM, COPB2, CARF, ARRDC4, TBCEL, IDI1, CFH, SMIM36, DLAT, ZFAND4, CHPF2, ADCYAP1, ZNF845, TGIF2, GMFB, LGALS7, ZNF583,
SYNPO2, TRAPPC9, CDK19, ZNF543, TAF4B, SYCE3, TMPRSS13, ZNF146, RHOBTB1, SLC17A8, TAF12, MLX, COMMD6, DSCC1, TMEM33, MRPL45, C18orf54, KBTBD8, SNRPC, SPAG8, SGIP1, NDUFA13, IFITM10, TATDN3, CDIN1,
CDK17, PANO1, DENND6B, LRRC25, VMAC, GEM, ZNF704, SLC18A3, GDF7, ADCY1, STEAP1B, RPS26, ANKRD13C-DT, SLC25A51, SPATC1L, CNIH2, EMSY, NUAK1, DLL4, ATMIN, LACC1, IDO1, ZNF350, FOXM1, NAP1L1,
CREB3, OTOP1, RNF115, PLPP2, SMCO4, F2RL2, AIRE, DAB2IP, CDKN2D, RPUSD3, EIF1, PSMA7, ZNF25, SLC8A3, NFIL3, CCNB1IP1, DHRS7, PPP1R3A, ARHGAP19, GNAZ, TMEM38B, DARS1, ADRA2C, ZNRF2, ZNF674,
COG5, TXNL4B, CAND2, PLCD1, PAM, RASSF9, BRAF, ABCG1, C3orf70, H4C1, ZNF572, UBALD2, HEPH, RAD1, ZNF33B, TRDMT1, SLC17A7, RER1, CCAR2, TSPOAP1, CD37, INPP5K, HAUS8, EFCAB10, FBXL13,
ZNF594, RHPN2, MYLIP, PRR23B, CTC1, WSB2, CACYBP, SEL1L2, RAPGEF1, AGO3, LMNTD2, SUPT7L, CAMSAP3, GSX1, RIT1, NISCH, AR, SNX13, FAM25G, PAPPA2, NDFIP1, MAGEF1, MORN2, BEX3, KMT2D,
MAP7D2, MIS18BP1, HSPA12B, CEACAM7, SNRNP27, CSGALNACT1, NRG4, NACC2, LCA5L, COQ6, HSD17B13, CCDC160, PDLIM3, GPR6, NT5C, DLG1, HMGCL, TMEM117, TICAM1, ACOT11, DENND10, ZNF781, MRPL14, FUZ, EIF2B2,
SLC25A40, IRF9, FGD4, RALBP1, SCAF4, NPW, NRAS, FOXF2, AGPAT2, NUFIP1, YIF1B, CCHCR1, SMIM26, PTEN, TUBGCP5, GTF3C4, RECQL4, SHLD2, H2AJ, CARNS1, AS3MT, SMAP2, RFC2, METTL25B, ABRAXAS1,
RFX2, HOXC11, SLC51A, TMOD1, VILL, CERS5, SPATA1, POMGNT2, ZNF503, DNAJC5G, GPR135, RIPK1, ZC2HC1C, PGM2, ARSI, SFMBT2, ENO1, GOLGB1, CTRC, THOC7, ZNF592, PINK1, RFX6, PARG, CFAP97D1,
DDX20, EEF1E1, TMEM176A, ALDH16A1, MT-ND6, HACD2, TNF, PDK1, SALL3, ABL2, ARL2, TYSND1, ZNF347, IL18R1, SH2D2A, IFI35, PIK3CD, MEA1, PRR5-ARHGAP8, UACA, MARCKS, S100A13, FRMD5, ZCCHC4, CACNG1,
KCTD9, RFT1, BAG5, CHIC2, CAPSL, NBN, WDR5B, KCNA5, G3BP1, SCAPER, TDRD10, DSE, RHOH, BMPER, ASDURF, GNAQ, ZNF639, COPS7B, KCMF1, RABGAP1, SLC35E4, NAP1L5, FREM3, ZNF549, CNOT6,
SGCZ, TMEM140, UTY, RHOD, TRAM2, TMEM74B, BEND7, RSPH4A, TBX1, NOS1, SETD1A, DNMT3L, CSTF2T, SLC25A19, LTA, PON2, GATB, HSPE1-MOB4, FAT2, OR10G7, PFDN6, PCF11, ACAA1, GGA3, TMC2,
STUB1, AMOTL2, PIM1, PTCD3, TSR1, ATRIP, ZNF341, UHRF1, UBN1, EBP, SLC23A2, LRRC73, BCL2L10, UCP1, SPRYD4, ZNF256, TOX4, RNF215, CCDC107, ZNF385B, CAMK2G, CABYR, PBXIP1, GTSF1, RELT,
ETFRF1, C8orf74, ARMH4, CCDC137, GABRP, PABIR1, LARGE1, SNX33, TM7SF3, CAT, MLLT6, RBM15B, EEF1AKMT4-ECE2, FCER2, TRPM3, PPRC1, PLCD3, SLC25A42, TENT4A, IGHJ1, CYTH4, AGXT, APBA2, FCRL3, VPS37B,
LPAR5, B2M, AAGAB, FRAT1, SLC35G6, CPLX2, SSUH2, NOL12, RXFP4, RYK, CPLANE1, AGBL1, OXSR1, MYH11, IFIT3, LOC114841037, FBXW7, SEPTIN7, DSCAML1, ZNF292, VPS4A, CALCR, NTN4, CCDC18, INF2,
PDE5A, LRRC14, IRX6, PTTG1, RELA, ZNF337, RP1, ERG28, HENMT1, CENPW, C19orf73, CAP2, SELENOW, ADGRL2, CFAP77, ALKBH6, GHR, TAF15, KLRC4-KLRK1, ZNF841, ARL1, C12orf56, CEP131, OAS2, NDUFAF8,
ARFGEF3, RPS11, CLEC1A, PALS1, PHKG1, F8, HJURP, UROC1, ZC3HAV1, COX8A, TNK2, ZNF658, AFG2B, ZNF112, CDC73, ZNF761, POT1, POGLUT1, NUP210L, NPY1R, FOLH1, SLC4A4, ZNF821, PIGC, DNALI1,
IRF4, SOX2, TAF2, RBMS3, CASP9, ANKRD24, NR2F6, PIK3R5, ALX3, ACD, TMBIM6, P3H3, ASAP1, JKAMP, CCDC149, HAVCR2, SETD2, STRADA, GPR19, PLA2G2E, FAM193A, CCNK, ACY3, KRTAP10-5, TSR2,
NAP1L6P, NIN, PRDM11, TET2, NEGR1, PGR, CDC50A, AGAP1, AK6, ZNF155, DNASE2, QPRT, HES5, FH, DUSP13B, ARHGAP12, TRAPPC3, F7, TLR1, CACNB3, KEL, UFSP2, RAB19, SHROOM3, KCTD14,
GIPR, SCAMP1, FAM3B, SH3BGRL2, GAB4, RAB17, EHMT1, UBE4A, LY6E, RAC1, INO80, BRI3, FBXL15, EIF3M, CDC42SE1, PIF1, PLXDC2, COL2A1, CXCL14, IDUA, LHX9, H2AC6, VAMP8, CLN8, ZNF286B,
LIFR, KDM6A, PEBP4, RASAL2, TLN2, ZNF304, NAV2, IGHV3-23, SORCS3, SYT13, ARHGEF17, ORAI2, SPOP, SAMD4B, ZNF525, FBXL20, ZWILCH, UBAP2L, SIX6, SLC4A10, SSBP2, TPGS2, PPARA, TEF, CSTF3,
SH2D7, SLC35F3, LAMTOR1, TAFA2, ASF1B, FAM167A, AVPR1B, IL12RB2, TRAPPC6A, FANCM, SPHKAP, CPNE5, SKOR1, C1orf74, WNK2, TIAL1, AGPAT1, TSPO2, CBFA2T3, GRIN2B, ZNF600, KLHDC7B, GSTK1, UQCRC2, CHEK1,
MOB1B, NKX2-6, GOT1L1, SERPINI1, IFI16, BRD2, UBE2G2, FBXO48, UBOX5, LMO7, BICC1, PARP15, FBXO8, ALYREF, ZBED8L, PMM2, PLEKHJ1, NAB2, MARCHF4, C1QBP, ECHDC1, H2AC21, PEX26, FAM149B1, NOTCH4,
PCGF3, TRIM3, PLEKHG3, GRM2, CYB561, NUDT5, DNAJB9, IGFBP5, SLC26A10P, USP53, AP1M2, GLDN, TONSL, PJVK, BPTF, CDC25A, PWWP2A, STK25, P2RY8, B3GNT4, SEC61B, PLSCR3, PSG1, TREX2, BCHE,
PRSS33, SNIP1, APRT, LRRC34, RPL17-C18orf32, TRBJ1-4, FAM107B, NDUFA3, GPKOW, LY6D, RNGTT, RGS1, TMF1, C5orf24, UFL1, PRPH, KLK13, NUBP2, UAP1L1, C1orf116, TPST2, CHCHD2, PALMD, CAPZA1, ZP1,
GID8, SIGLECL1, RPS3A, GOSR1, PUM3, LMBRD2, PRUNE2, ZNF227, STX6, ANP32A, IGFN1, SIRT6, ZNF707, PLK5, CBX8, BATF3, CNKSR3, NR5A1, MAFK, ECI1, ZNF469, SNAP29, LMF2, TTC22, FXYD2,
USP44, TAF3, ACTB, ANKRD20A8P, ATAD2, TRIM24, UBE3A, ADRA1A, TNRC6A, FETUB, PSPC1, CYP27A1, DTWD1, AKAP7, NCR1, ABCB7, CD24, MRPS16, ID1, IRX4, SMTNL2, IKBIP, COL9A3, GABBR1, RGL3,
EGR3, MSANTD3, SFTPD, DYNLT5, APOBEC3F, RAE1, HIC2, TSTD3P, SYDE1, KRR1, OAT, TDG, SPTLC1, SPACA1, ARRDC2, KLF2, LRRC7, MROH6, APBB3, FASTKD4, ITPKA, OASL, LRFN2, ARHGAP5, CDK15,
CLDN14, VAX2, USP30, SNX8, UQCC6, PGAP4, WDR86, ATL1, MRPL28, ARMC2, PRDM4, MAGT1, CHD6, COL8A1, ARFGAP2, HOXB4, CR2, CPN1, NFXL1, CYB5A, VRK1, NCSTN, TMEM235, LIMD2, R3HDML,
CHMP4A, TPH2, ASPHD1, NABP1, GNG10, GLMP, ATP6AP1, FAM151A, PREPL, MYCT1, DUSP14, FRMD3, GIPC2, DAGLA, ST6GALNAC1, CTSH, DNM1, PITX1, SPATA2L, LARS2, ZDHHC17, SNX14, ELN, KRABD1, PLCG2,
CUL1, UBR4, EPHX2, CNTRL, TIPRL, RTL8C, IGHJ2, ZNF620, WDR26, CUTA, ARHGEF15, PAPOLA, C11orf71, UBXN11, SEPTIN3, YOD1, KLHDC8A, CCDC87, NECTIN2, SIGLEC11, RELL1, GNAT2, ANXA13, CAND1, MAGOHB,
GALK1, GALNT3, OVOL1, ADAM11, ACOT2, PTGES, SHISA6, TBCK, MZB1, MAB21L1, GET1, SPG7, FAM184A, SNX15, ZNF611, TBL3, DMRTB1, USP10, OTX1, URI1, TREM2, ATCAY, CDC42EP1, NICOL1, DAZAP2,
PDZD2, TMEM14C, MCOLN1, RHBDD1, CYBRD1, PZP, DOLPP1, POC1A, SLC2A6, TM9SF2, RAB2A, OTUD3, SMAP1, HGH1, DNMT1, CDH1, DR1, SEC24D, TOP2B, TENT5B, PANK3, PCIF1, MGLL, PLD1, SERPING1,
DPH7, FARS2, ERCC4, HOXD4, SMYD3, CHST15, ENTR1, PRKAA2, FRG1, OR7G3, SDHA, KIAA0586, ANKLE2, PTK7, UBE2V2, RARB, ZNF33A, COL5A2, TBC1D10B, PER3, GDAP1L1, MGME1, RC3H1, CBR4, BDH1,
UNC119B, PLA2G1B, MKRN2OS, SRM, SAV1, MKI67, TXNL4A, MGST3, SNX17, MAPK8, ARRDC3, TSPAN32, AFMID, CATSPERB, MDFI, SHE, FOSB, RANGAP1, EXO5, AKR1C3, TMEM150B, KATNBL1, RAB10, ADAR, HELB,
SLMAP, GANC, RRP1B, EPM2AIP1, THSD1, TMEM175, ADAM33, CLMB, COX6A2, NQO1, PKDREJ, DNASE1L3, PAX4, WASF2, ADAMTS17, NCAN, POLR1A, ELOF1, TMEM170A, CCZ1B, RASA4, ACAP1, ACHE, CFAP44, EMID1,
PLAAT1, SUSD6, COL4A1, SDE2, NUP54, ZNF566, FMOD, GNG4, LY75, PPP6R1, CCDC85A, AVPI1, HSF5, GNAI2, MRPL34, RPRD1A, NUP93, CCT8, SSH3, AASDH, CNTN2, GMPPB, SIM1, SNRNP25, WDR46,
LRR1, GOLGA8F, SLC35A1, MYNN, LHB, HSH2D, ELOA, NEDD8, LRFN3, CHRNA10, CIROP, FKBP14, NSFL1C, SPRYD7, RNF13, CDCP2, HAUS2, ZBED8, USP4, SORBS2, STXBP3, TRAPPC13, SLC25A5, ZGPAT, KIDINS220,
CHRM4, NELFA, SDC2, SLC9A1, CCDC93, LRP1, TACO1, ODAM, TMEM247, AZI2, CENPB, NRSN1, UBR3, TTC14, CCL5, OSBP, ZNF681, EEF1AKMT2, TMEM165, NDC1, RHOV, FLII, MXRA8, PDIA2, CSRP2,
CIDEA, FYRD1, C1orf174, POLR2J3, AIFM1, DTNA, CAMK2N1, CROCC, KIAA1586, HUWE1, SZT2, EPHA7, PFKFB1, LDHC, ZNF827, ERBB4, SMIM10L2A, PIGP, EPS8, RPS27L, SERPINA7, METTL23, NAA16, PHLDB3, FAM177B,
FCHO2, ACOT8, ELOVL4, CDADC1, SUB1, ABHD17C, HCN2, SPEN, RIMKLA, GPS1, ITIH3, LSM5, EEF1E1-BLOC1S5, PRDX1, SLITRK3, BLVRB, OAZ3, GALNT15, GUCA2A, GAS2L2, GARRE1, CAMK1G, CELSR3, SAP18, LHCGR,
PDE1A, SMIM9, DNAJA1, MT-CO1, NAGS, TTLL12, ZMAT4, PHB1, MCRIP2, SNTA1, UAP1, SREBF2, SPATA7, SIN3B, ZNF880, PHLDB1, GSK3A, ECM1, B9D2, KNOP1, CIP2A, CREBBP, DMAC2L, ANKRD54, ADAT3,
SDCBP, CHEK2, PRPF39, PPCDC, NRDC, MKRN3, WBP2NL, TRAJ6, EXOSC2, STAMBPL1, CCDC163, KDM5D, OPN3, DDX54, FLCN, SRSF3, CRYGC, TMPO, TBCC, SP3, VNN3P, CLCN3, CEACAM19, CLDN23, WHR1,
SLC16A1, WRNIP1, UNC80, CCND3, TNFSF4, IGHV3-48, GLMN, TOR2A, YY2, GAD1, MRPS31, INSIG2, IFNL1, FSTL3, SLC25A43, ETV1, ABHD4, ADAM17, YIPF2, HIVEP3, KCNH1, SDSL, CDH20, ATOH8, TTF2,
TSC22D3, TUFT1, THNSL1, ABLIM1, SEC23IP, LAX1, QRFPR, NWD1, EMC8, TMEM78, ZNF366, SPATA31J1, ZNF416, SCAMP5, DEAF1, ZNF324, EIF4H, UNC5D, KLHL17, HSF2, UBA6, HDLBP, CHMP5, GABPA, DESI1,
GORASP2, BMP3, ADGRG6, LAMC1, SHTN1, CTNNAL1, ZSCAN22, ZMAT2, USP34, HSPG2, PNO1, NAA40, NLRP6, TXLNG, MAPKAPK5, CCDC125, TAF5, TLE4, RPS10-NUDT3, IGLV10-54, IGFBP1, TDRD15, CBX7, ALDH1L1, ING3,
FAM178B, PMPCB, WDR76, GAREM1, SH3BP5L, INAFM1, LRAT, CTSW, SBSN, PSMD2, ABCA7, LRG1, SP9, GAS1, ZNF81, MSN, FNDC1, KRT10, GJC1, MXD1, ZNF737, COX5A, HOXC4, WT1, MRPL55,
TRIML2, IL6R, SCUBE2, ITGB7, INPP5F, PSME3IP1, CLC, TNFRSF1A, ANKRD34A, HLA-G, CTNNA2, YIPF7, HAPLN4, CDC25B, USP13, IPO8, RPL35A, IL20RA, DYRK1B, RPN1, SLC22A23, IRGC, NUP98, TMEM230, NFASC,
CWF19L1, DNAAF5, TMEM216, KRT79, ZNF217, ZNF319, TERT, RPL13A, PTPRH, MAPRE2, FKBP8, QRICH1, COXFA4, PCDHGA8, NME2, PARD6A, NEU2, SASS6, LYAR, ENDOG, CDH19, TMT1B, ADAMTS6, MIS12, CD22,
UBLCP1, TNFSF14, TARS1, TAF6L, ZDHHC21, AQP7, STK32A, TMED4, PTGDR, VWCE, CACHD1, ZSCAN2, AARS2, MANEAL, PADI1, RHOT1, RPAP3, ATP1A1, MYL11, THNSL2, CLCNKB, MT-CO3, LHX4, SNAPC5, OBP2A,
F13B, MCM9, PPP1R14C, GBP3, INTS2, CA5B, CDK11B, RAMP3, MCM7, SNRNP40, ZNF619, AP5S1, BRF2, AVEN, GAST, IFNL3, DNAJA3, TXNDC12, PIGV, IRF2, NPHP3, BTRC, MOSMO, KRTAP2-1, FBXO22,
SLC26A4, NECAP1, SPRY3, CGGBP1, PDE4C, H1-0, GPR162, ANKMY1, BLVRA, PEDS1, BNIPL, ZDHHC2, CACNA2D4, REV3L, KRTDAP, IFNL4, DSTN, RNF111, DYRK4, RNF223, DRAM2, RDH12, UBE2A, SAMD9, ANHX,
RUMY2, ANPEP, ANKRD30BL, ATF1, ZNF165, TEX2, PRM1, FXYD4, UBTF, SUGP1, ZNF768, TMEM184C, C14orf93, TTLL7, ANKRD23, TAGAP, SPAG17, ZNF776, TGM5, AFP, QTGAL, MYL6, PML, TMPRSS2, SCN9A,
ACP5, KCTD19, CYP2R1, NUSAP1, ST7L, CCL16, ZNF101, MRPS2, GPT2, HDGFL3, SYNE3, STAU2, PITPNM3, CMPK1, ZNF507, SNUPN, TRBV14, DEPDC1B, KLHL12, ZFAND3, LDLR, CHST5, SLC25A26, CCDC90B, LRRK2,
TRIP6, ACOT9, AKTIP, SMC3, UQCC5, GON7, NCAM2, PPAN, CKB, NUMBL, KRT24, ZNF860, ARMCX6, COG7, CAVIN3, PDPN, PER2, LYRM4, DGCR2, ZMPSTE24, DNAH8, BCL7C, ZNF804B, NINJ1, GZMM,
PLEKHH1, PTPRT, SLC35G3, COX11, BUD23, WDR91, UBE2M, CCKBR, MOBP, ANO1, DPF3, PTPRCAP, TRIM8, DNAJB2, LRRIQ1, TOMM34, PAQR3, COL1A2, RPL10A, MAB21L2, LRRCC1, KLHL8, LILRA4, XRCC1, NPDC1,
HERC5, TADA2B, HYDIN, HSP90AB1, FUT5, FEZF2, SH3YL1, SH2D6, ADAMTS20, CHERP, RPL39L, TMEM255A, FOSL2, BUB1, CCDC66, SEPTIN11, OR51B5, SLC25A15, TSPAN3, GYS2, SLC6A15, RNH1, RHOG, VAMP4, JHY,
ADGB, RNF182, CDHR2, ENSA, HDAC3, TMEM63B, FEZ1, UMODL1, ILF2, NINJ2, KHDC3L, RCOR3, MLH3, UBA1, DKKL1, COL19A1, ANXA6, ANKRA2, LRTM2, BLZF1, ZDHHC23, SERINC2, NRN1L, TNFSF13B, STN1,
HOXB1, SGTA, ZNF805, VPS53, NPAS3, ZNF148, PRR14L, HBG2, RAB5B, APOLD1, ACR, STAM2, PGLYRP1, GFPT1, SLC40A1, BTN3A3, RNF39, CCNG1, PLPP1, AEBP1, DNAH7, TMEM259, KDR, GIPC1, TMEM107

Transcription factor: SP1 (Sp1 transcription factor)
